U2AF1 (U2 small nuclear RNA auxiliary factor 1)
Homo sapiens, ChIP-Atlas target genes

Method: ChIP-seq peaks within 5 kb of the transcription start site, averaged over public experiments; at most 1,000 genes are listed

Genes ranked by mean peak score (1000):
TOP3B, MTRNR2L8, PMF1-BGLAP, PMF1, NCBP3, ARHGEF1, MRPL40, HIRA, LRRC59, ZCCHC4, TEKT2, ADPRS, SPATC1L, AURKAIP1, MTRNR2L1, CNOT3, TEX46, KDM1A, STX18, SETD1A, STX16, EIF2D, R3HCC1, ARL14EP, KANSL3,
FER1L5, DCAF10, FAM53C, CDC25C, NUP214, SRRM3, ZNF23, RABGGTA, FUS, CIPC, PRDX1, DDX1, EEF1AKMT2, SH2B1, LZTR1, H4C11, TBPL1, PSMD3, TRMT2A, RANBP1, TMEM41A, MTRNR2L2, MSH3, DHFR, POLR2J3,
H4C12, GTF2H2C, GTF2H2, UBE2L3, NBPF1, DRAP1, C11orf68, NDUFS7, JRK, UBC, ZKSCAN2, SPHK2, RPL18, SACK1E, ZSCAN12, EIF3G, CRKL, STMP1, AARS2, GTF2H2C_2, ZC3H6, TMEM222, SLX9, ZNF425, ZNF398,
MRPL21, IGHMBP2, MED15, GDF15, DPY19L4, MYO9B, HAUS8, SRSF2, MFSD11, LRRC47, RPS2, RNF151, H2BC21, H2AC21, H2AC20, H2BC11, H2AC11, PEX3, ADAT2, GARS1, SMARCD2, E2F6, EXOC2, RTL10, GNB1L,
PSMF1, THAP7, IPO4, NFE2L2, GOT2, H3-3B, TRUB2, COQ4, PRPSAP1, TMEM242, SEC13, POLR1H, CTNNB1, POLR3E, ATXN7L2, SLC35E2A, TTC4, HUS1, JPT1, MED23, H3C12, H2BC17, H2AC17, MTIF2, CCDC116,
PPIL2, RPL12, LRSAM1, COMT, H2AX, HEXIM2, IQSEC3, HSPA1B, MTF2, NPIPB9, HERPUD1, ZNF76, HNRNPAB, CDIPT, ZNF786, PRICKLE4, FRS3, REXO4, NSFL1C, ADAMTS13, METTL9, NME1-NME2, NME1, TIMM10, FAM133B,
NLE1, PCBP2, EDC4, CLTC, ZER1, TIMM22, MAN2C1, FRA10AC1, RPN2, MROH8, NDUFS3, KBTBD4, TAF15, RPS7, H2BC5, H1-4, ATF4, NABP1, WTAP, SOD2, ZNF593, C1orf232, YTHDF2, ZBTB45, SIRT4,
ATF3, H3C15, H3C14, H2AC19, H2AC18, CDK5RAP1, MDP1, CHMP4A, UBE2S, TOB2, XTBD1, TXNRD2, ZNF768, BRPF1, SRSF6, CYB561D1, BRWD1, INTS12, GSTCD, PCIF1, MRPS31, GTF3C3, SLC39A4, CPSF1, NDUFB10,
RFXANK, BORCS8, SEPTIN5, RPS16, TP53BP2, SRSF7, MRPL12, DDIT4, METTL18, FIRRM, H2BC12, H2AC12, RNPS1, FAM228B, DCP1A, MRPL58, UBA52, UNC50, SNRNP70, RPS3, COA5, MAPK8IP3, GP1BB, ADPGK, NPAS4,
SDF2L1, C6orf62, NPIPB6, CCNL1, FAM3C, RBL1, TLN1, CREB3, WDFY1, ANKRD36C, TUBGCP3, PARK7, EIF1, DYNC2I2, NRL, PDE6D, DDX46, COPS7B, TACO1, SLC35E2B, NECAP2, LSM2, ARID1A, SERPINB9, ECI1,
NXF1, ZSCAN25, ZNF335, PTCD1, CPSF4, RBM12, CPNE1, TFRC, LATS1, NCBP2AS2, NCBP2, FSCN1, TCF12, SLC24A1, INTS14, GOSR2, IRF9, IPO13, CALM2, MRPL39, MARCHF7, INTS2, MTRFR, SCAND1, AKIRIN1,
ZNF3, VPS26C, PPP5D1P, CALM3, TJP3, RPL5, AGK, FRG2, ZCWPW1, MEPCE, CYREN, SACK1D, OTOS, LRRC61, COPS9, ACTR3C, ZNF668, ZNF646, ATG101, NCOA5, RBSN, USP30, ATAD2B, STX10, IER2,
H2BC26, H2AC25, YBEY, MCM3AP, DIDO1, TRPC4AP, FBXW2, EEF1A1, SNX17, EIF2B4, BBC3, H1-2, RPS20, LRCH4, FBXO24, ENOSF1, CIZ1, BAIAP2, RPS3A, ZNF497, DPH7, PHF3, KMT2A, UBE2Z, SLC39A7,
RXRB, PLEKHM3, HSD17B8, COX7A2, STAT1, IQCH, AAGAB, SNRPB2, RNF115, POLR3C, PALB2, DCTN5, CPPED1, RSPH14, RAB36, SLC30A6, STAT3, RSPH3, MRPL44, FOSL1, NOL7, ZNF274, FASTKD4, MYLIP, ADGRL1,
STMN3, RTEL1, GORASP2, CNOT8, RPS8, REX1BD, ANKRD36, AHDC1, ACTB, FBF1, DRG2, DNPH1, SETD2, ZNF74, SLC39A6, DISP3, FBXO4, MRPL38, UNK, NMNAT1, LZIC, NUP153, IBA57, SNAP29, PI4KA,
FADS2, FADS1, JAGN1, SNRPB, WDR97, SLC35A3, MAF1, SPATA2, NIP7, KIF22, COG8, TMEM230, POLR2J, TRNAU1AP, MTHFD2, RPL35, ARPC5L, TUBB, MDC1, EXOSC8, DRC8, ALG5, EEF2, COPS4, YPEL1,
SRCAP, RRN3, LOC730183, MRPS5, SYT7, ZNF48, FAM156B, FAM156A, EEF1AKMT4-ECE2, EEF1AKMT4, ALG3, MRPS33, TUFM, CAMTA2, ZNF554, PCK2, CUL7, RWDD1, RPS15, HMGA1, FAM227B, DTWD1, DNAJC9, NCSTN, COPA,
ZNF436, NFYC, MPHOSPH10, MCEE, SCFD1, PDXDC1, NDUFB2, MAPK1, CCNL2, CENPS-CORT, CENPS, TOX4, RFC2, RAB2B, EGR1, YARS1, S100PBP, ITGAV, ZNF296, RPL22, HMGN2, GEMIN7, PRPF18, MTRNR2L9, AHCTF1,
PET117, KAT14, SYS1, DPP8, RPS12, DDX59, SSBP1, NOXA1, UBE2D3, CCDC88A, UQCC3, LBHD1, CLCC1, PCNP, ELAVL3, ANKRD36B, AAR2, POLG, SSNA1, MYL12B, ANAPC2, UBXN6, STT3B, FGFR4, TELO2,
RPL11, PTX4, ZSCAN30, AP5S1, STIP1, VARS1, H4C3, H1-6, SCAF8, MDM4, PRADC1, CCT7, HES3, ZSCAN9, RNASEH2C, NDUFV3, DGCR6L, RANBP2, NBN, TBL3, HSPE1-MOB4, HSPE1, HSPD1, COPS8, ABCC6,
ZSCAN26, SLC39A3, RIMBP3, TM2D3, NUF2, VPS37D, SNAPC5, MARCHF8, ARHGEF12, PDE8A, CCDC59, ALKBH3, ARL6IP1, AJUBA, SURF6, CMTR1, C5orf24, ADARB1, ABCB10, G2E3, ZSCAN32, ZNF174, XYLB, ZFAND3, CZIB,
DNAJB4, USP42, GLUL, CYP51A1, TBC1D14, NOM1, GCLC, MRPL35, IMMT, STYXL1, NKIRAS2, DNAJC7, RPS15A, ICE2, PCID2, GABPB1, EIF4A3, CUL4A, SMIM8, SARAF, FER, UCHL5, SENP1, RO60, PFKM,
MTG1, TSC1, SSRP1, SMAD5, P2RX3, GFI1B, ABCD4, RIMBP3C, RIMBP3B, TRMU, DYNLT2, RPL13, NEU1, LEMD2, ERMARD, SLC35H1, MFAP3, MAT2A, LDAH, FAM114A2, TMEM39B, TM9SF1, NR1H3, ACP2, TXNDC9,
NUP188, EIF5B, DOLK, CDC73, CCAR2, UQCC6, WASHC4, PPIL1, P2RY11, C6orf89, PSME3, TEFM, SLC44A1, MEGF8, FITM2, SPC24, TNIP1, FAM78A, MEMO1, CCDC90B, TAF3, RAD54L2, ETV2, COX6B1, TP53I3,
RARA, YWHAG, STMN1, SESN2, SRSF10, PSMD14, MRPS10, CABLES2, ATAD3A, TRRAP, INO80, C10orf88, SMARCE1, SEPTIN2, HDLBP, TTC5, STK4, RCOR3, DMAP1, PARL, CD55, RIC8A, BET1L, RBM28, LUC7L,
MKLN1, SAR1B, POR, NRF1, PAFAH2, DNAJB1, LRPPRC, CITED2, RABGEF1, PDE4A, ANO10, ABHD5, ZNF212, ZBTB4, TRIP11, SLC35G6, POLR2A, MRPS2, GAN, PIERCE1, SMG1, C16orf95, ACYP2, GTF2IRD2, GOLPH3,
POP7, LDHA, TOMM22, POLR2C, DUS2, DDX28, PDE11A, BNIP1, AMZ2, USP48, ZYX, MST1, MRTO4, FAM131B, EMC1, ZNF787, TFB2M, NDUFAF5, ESF1, CNST, PRORP, PPP2R3C, LCMT2, HEBP2, CLK3,
MAPDA, STAM2, ZNF219, ZKSCAN8, TMEM253, WDR4, TOMM6, SERP1, NRBP1, H4C2, H3C2, EIF2A, WDR36, TIGD5, TCAIM, EEF1D, CASC3, DGAT2, ZNF391, ZMIZ1, SLX1B, SLX1A, HEATR5A, CENPN, BOLA2B,
BOLA2, ASH1L, CAMLG, REEP4, CCNC, PLD3, C19orf47, THUMPD3, MED4, CCNI, ZNF501, ZNF34, RBM45, PSMG3, H3C4, H2BC7, H2AC7, ZNF250, PKN3, GBA1, AP3S2, TRIP4, SLC25A1, PRMT5, MAP3K7CL,
GHDC, CCT8, ZNF771, USP15, TRAPPC6B, PNN, ZNF148, YY1AP1, DAP3, ZNF775, WDR11, MRPL20, ACBD6, ZNF629, XRN1, EIF3J, TTLL4, RUSF1, LSR, ZNF558, ZNHIT2, FAU, CTR9, ARK2N, SF3A3,
PIK3R3, CRBN, TARDBP, LRRC37A3, GDI2, ZNF337, USP14, UNKL, MUS81, GSPT1, CFL1, ZNF623, ZCCHC3, USPL1, SECISBP2L, MKNK2, HMGB1, ELK4, CNPY3, TATDN3, RNASEH2A, PRDX2, NSL1, TTC14, SLC20A1,
SLC16A1, H4C15, H4C14, GGNBP2, SNRNP200, MKRN2OS, MKRN2, LONP2, ABCC11, ZNF627, ZNF487, RFX1, H2AC4, DCAF11, TRDMT1, MCUR1, PGBD1, TSPAN10, NPLOC4, LRP6, ECSIT, JUNB, TRAF6, RAG1, HNRNPDL,
ENOPH1, NUP133, H2BC8, H2AC8, RPL27, NUDT1, MRM2, GPN1, GCFC2, CSTB, CCDC121, TMEM248, SCYL3, RRP8, ILK, SPAG4, SLC7A5, CANX, ZNF621, SLC25A21, OTUD7B, SLC9A8, POLR3B, PFN3, FIBCD1,
RNF6, COMMD1, CD320, CCT4, KHDRBS1, CYP20A1, ATR, PPIA, ITGB1BP1, DDX19A, CPSF3, TDP2, NSA2, HEXB, GFM2, ACOT13, STK35, POLR3D, GSTP1, NEK9, LYL1, FEM1B, DIMT1, NUBP1, LTB,
WDR75, UBIAD1, TSEN15, HDAC2, KCNK5, ZC3HAV1, SF3B6, SART1, PDCD6IP, MFSD12, ZMPSTE24, TP53RK, SUPT7L, SLC4A1AP, SLC13A3, PRR3, GNL1, PPP1R37, NANP, GNE, TCAP, PTRHD1, PNMT, CENPO, ANKRD17,
TSPAN4, POLR2L, PIEZO1, KIF1B, ZNF800, RPL36, PKP4, KMT5B, CCDC148, ARL2, TRMT61B, FARSA, CALR, C8orf58, NKIRAS1, MOB3A, LRRFIP2, IZUMO4, INO80C, CNTRL, C5, TRIM52, FBXO44, FBXO2, ETFA,
CHD8, AGPS, PSMD12, CCDC91, RNF141, ZNF581, CSKMT, CCDC106, C11orf98, NUP62, IL4I1, DTWD2, ATF5, ZNF518A, YBX1, TSEN54, TOR1B, SPATA25, PSMG2, NEURL2, CTSA, CEP76, CASKIN2, NUCLEOLIN, DCXR,
CBX1, RAD50, PPP6R1, ADRM1, THOC1, SF3B2, GAL3ST3, TSLIG3B, ERAP1, STARD7, MTFR1L, AHI1, ZNF202, TMEM186, PMM2, DTD2, CCDC57, ASB6, TBC1D19, PDIA3, TMA16, CFAP20, PLK3, DBNL, DARS1,
PMS1, ORMDL1, ESYT2, CLK1, SH3GLB1, SDHAF1, COG2, ZNF251, TPK1, SREK1IP1, MFF, CWC27, CHMP7, TARBP2, PRRC2A, PGLS, MAP3K12, AIF1, TRAM1, RGS9, CLK4, TK1, MIEN1, HAUS4, RPL23A,
RAB34, PAXBP1, KMT2D, KIFC1, CALM1, WWOX, CIAO2B, CES2, C14orf119, ATIC, ACIN1, TMEM101, PPIF, PIGO, ELAC1, BICD2, RNF166, RNASEH1, RIF1, MRPS35, CTU2, BANP, GINS1, PSMA6, NUDT3
